# Enolase deficiency type 1

Organism: Homo sapiens
Source: Enrichr library Rare Diseases AutoRIF ARCHS4 Predictions
Set type: genes associated with a disease
Resource: https://amp.pharm.mssm.edu/geneshot/

Genes (200):
ABCD1, ABR, ABTB2, ACOD1, ACP2, ACP5, ACSL1, ADGRE2, ADORA2A, AMPD3, AQP9, ARHGAP31, ARHGEF10L, ARHGEF11, ARL8A, ATP6V1B2, B4GALT5, BCL3, C1QA, C1QC, C3AR1, C5AR1, CAPG, CASP5, CCL3,
CCL3L3, CCR1, CCR5, CCRL2, CD14, CD163, CD274, CD4, CD40, CD68, CEBPB, CH507-9B2.1, CHMP4B, CLCF1, CLIP2, CMKLR1, COXFA4L3, CREG1, CSF1R, CTSB, CTSD, CTSL, CTSZ, CXCL16, CXCL3,
CXCL8, CYP27A1, DAGLA, DENND5A, DHX58, DOCK4, DOT1L, DRAM1, EHD1, ELL, EMILIN2, EPB41L3, EPOP, FAM20C, FCER1G, FCGRT, FFAR3, FLVCR2, FNIP2, FOLR2, FTH1, FTL, FUCA1, GAA, GADD45B,
GAS7, GM2A, GPR132, GPR137B, GPR84, GRAMD1A, GRINA, GRN, HCK, HELZ2, ICAM1, IER3, IFI30, IFIT3, IFNGR2, IL10, IL10RA, IL15RA, IL1B, IL1RN, IL27, INSIG1, IRAK2, IRF5, KMO,
LACTB, LAMP1, LGMN, LHFPL2, LILRB1, LILRB2, LILRB4, LILRB5, LITAF, LRP1, LY96, MAN2B1, MAPKAPK2, METRNL, MGAT1, MMP19, MMP9, MOB3C, MSC, MYO9B, NCF2, NEURL3, NFKB1, NFKB2, NFKBIE,
NINJ1, NIPAL4, NPL, NR1H3, NUCB1, OASL, OGFR, OGFRL1, OSCAR, PFKFB3, PIK3AP1, PIK3R5, PILRA, PIM3, PKD2L1, PLA2G7, PLAUR, PLD3, PLEKHM2, PLEKHO1, PLEKHO2, PPARD, PSAP, PTGS2, PTPN1,
RAB7B, RAPGEF1, RASSF4, RELB, RGL1, RNASE1, RNF19B, SBNO2, SDS, SEMA6B, SERPINB2, SIGLEC1, SIGLEC9, SIRPA, SLAMF1, SLAMF7, SLC15A3, SLC2A6, SLC43A2, SOCS1, SOCS3, SOD2, SPHK1, SPSB1, SQOR,
SRC, STAB1, STX11, TICAM1, TLR2, TMEM127, TMEM51, TNF, TNFAIP2, TNFRSF1B, TNFSF9, TNIP1, TNIP3, TOM1, TRAF1, TRIP10, TYMP, TYROBP, UNC93B1, USP12, VSIG4, WI2-1896O14.1, XXBAC-BPG116M5.17, ZC3H12A, ZMYND15
